GO term: tRNA-5-taurinomethyluridine 2-sulfurtransferase activity
Species: Xenopus tropicalis
Database: Gene Ontology annotations
Description: Catalysis of 5-taurinomethyluridine in tRNA + a [protein]-S-sulfanylcysteine + ATP + a reduced electron acceptor = a 5-taurinomethyl-2-thiouridine in tRNA + a [protein]-L-cysteine + AMP + an oxidized electron acceptor + diphosphate + H+.
Identifier: GO:0061708
Parent terms: is a sulfurtransferase activity; is a catalytic activity, acting on a tRNA
Aspect: molecular function
Evidence codes: IBA biological aspect of ancestor; IEA electronic annotation

Genes annotated directly (1):
- trmu (tRNA mitochondrial 2-thiouridylase): enables, IEA; IBA
